# MTO1

Organism: Homo sapiens
Source: Enrichr library BioPlex 2017
Set type: proteins that physically interact with the named protein or belong to its complex
Resource: http://bioplex.hms.harvard.edu/

Genes (18):
RBP4, KLHL10, TENT5A, NCAPH2, IARS2, BPNT1, NXF2, RABL2A, YBEY, IL13RA2, THBS3, SDF4, BBS7, DNAJC7, CCNJL, DQX1, LRP1, CRTAC1
